Relations of Homo sapiens DTX3 in MSigDB transcription factor motif sets, through Pathway Commons

DTX3 has its expression controlled by EBF2; ETS2; NR1H3; POU6F1; REPIN1; RXRB; TFAP2C; ZHX2.